increased apoptosis in embryo
Xenopus laevis, Xenbase phenotype annotations

An increased occurrence of apoptotic process in embryo.

Identifier: XPO:0133609

Genes whose perturbation gives this phenotype (18):
- h3c8.S (H3 clustered histone 8 S homeolog): morpholino injection PMID:22813747
- sipa1l3.S (signal induced proliferation associated 1 like 3 S homeolog): morpholino injection PMID:27993984
- fbl.L (fibrillarin L homeolog): morpholino injection PMID:35041640
- xbp1.L (X-box binding protein 1 L homeolog): morpholino injection PMID:33098302
- fbxo45.L (F-box protein 45 L homeolog): morpholino injection PMID:32053595
- fadd.L (Fas associated via death domain L homeolog): DNA injection PMID:34491983
- rbm38.S (RNA binding motif protein 38 S homeolog): mRNA injection PMID:22261149
- sipa1l3.L (signal induced proliferation associated 1 like 3 L homeolog): morpholino injection PMID:27993984
- sf3b4.S (splicing factor 3b subunit 4 S homeolog): morpholino injection PMID:34478234
- fadd.S (Fas associated via death domain S homeolog): DNA injection PMID:34491983
- fbxo45.S (F-box protein 45 S homeolog): morpholino injection PMID:32053595
- fbl.S (fibrillarin S homeolog): morpholino injection PMID:35041640
- hira.L (histone cell cycle regulator L homeolog): morpholino injection PMID:22813747
- hira.S (histone cell cycle regulator S homeolog): morpholino injection PMID:22813747
- ncbp2.L (nuclear cap binding protein subunit 2 L homeolog): morpholino injection PMID:32053595
- xbp1.S (X-box binding protein 1 S homeolog): morpholino injection PMID:33098302
- sf3b4.L (splicing factor 3b subunit 4 L homeolog): morpholino injection PMID:34478234
- rbm38.L (RNA binding motif protein 38 L homeolog): mRNA injection PMID:22261149
